# selftolerance

Organism: Homo sapiens
Source: Harmonizome dataset GeneRIF Biological Term Annotations
Set type: biological term
Association: gene-biological term associations from literature-supported statements describing functions of genes
Measurement: association by literature curation

Genes (11):
AIRE, IL15, IL7, IRAK1, PPARG, RETN, RXRA, TG, TLR5, TNFSF11, TPO
